Human adenovirus 31 IVa2 protein (gene: IVa2)
Homo sapiens, Enrichr library Virus-Host PPI P-HIPSTer 2020

Set type: human proteins that interact, or are predicted to interact, with a virus or viral protein
Resource: http://phipster.org/

Genes (56):
STAT1, DHX15, ABCC12, UBD, ABCG4, YWHAE, TERF2, ABCC3, ABCC11, ABCG8, VCP, GRB2, ABCB11, OPA1, SRC, ABCE1, TAP1, ABCC2, TRIB3, ABCC10, ABCC8, ABCA9, RAD23B, BRCA1, YWHAQ,
YWHAH, TK1, CHTF18, ABCC6, SQSTM1, YWHAG, ABCA6, ABCA10, STAT3, CFTR, ABCC1, ESR1, SFN, FN1, ABCB1, ABCC9, CSNK2A1, ATM, EZR, ABCA3, UBC, ABCA8, EP300, YWHAB, ABCB5,
MSN, YWHAZ, ABCB4, TAP2, ABCC5, CDK2
